Gene list: PMC8634188-2020 254987 DEBOER TABLE SUPPL.xlsx-2 Fold Down-2 Fold Down In At Least 2 Groups
Species: Homo sapiens
Database: Enrichr library Rummagene signatures
Study: PMC8634188
Set type: gene sets mined from supplementary tables of open-access papers
Resource: https://rummagene.com/

Labelled down (210):
OPRD1, SYDE2, KIR3DP1, KIR2DS5, SMN2, DUSP7, SYNRG, CDYL2, ITGA9, EPHX4, TCF23, COA8, GP6, OR8U1, SIGLEC14, KCNQ2, ALDOA, NUTM2F, ATP8A1, TNFRSF4, SZT2, PLA2G10, GMPPA, POLR1B, MAP3K12,
ROPN1B, DND1, B3GALNT1, ANKHD1, GGT3P, TMPRSS13, NUTM2D, ZNF600, TEDDM1, KIR2DL1, ANG, GGTLC2, GGTLC1, PRMT2, ARHGAP8, PRR14L, SLC27A6, KIR2DL5A, GNGT2, EIF6, SMN1, SNX29, TRIO, EFR3B, TIMM13,
ATXN2L, NUTM2A, PPIL3, ALDH1L2, NUTM2G, NUTM2B, STK32C, KIR2DL2, MXRA7, PDCD11, FAABTP, TRPM7, KIR2DL3, DIS3, SPATC1, IL17C, FYN, PPP1R3D, MRNIP, GGTLC3, KIR3DL3, MLC1, KCTD21, TCP10L, SULT2B1,
WFDC10A, PORCN, KIR2DL4, KIR2DP1, ZMYM3, BOLA2B, SCX, PARP3, F8A2, PHF14, GPR176, CATSPER2, TMEM151A, MFAP2, CISD3, FKBP1B, USP6, GPR19, MRM1, DLK2, NUP155, SEMA3F, ACSS2, KIR3DS1, CROCC,
XCR1, SRP54, ANKRD6, NEURL4, ADAM17, WDR4, FBXO4, KCNK4, ALG8, MAX, PCDH10, ARSK, NYNRIN, UTRN, ZBTB16, GCH1, ZDHHC9, ARPC2, FBXL17, BOLA2, F8A1, MGAM, RABGGTA, IGSF8, PTPRU,
CLEC2D, F8A3, NKIRAS2, INTS14, GRB14, SNX29P2, CACNB1, NF1, SIGLEC5, GPX5, CPXM1, USH1G, HIVEP3, ARMCX3, DEPDC7, HGD, SERPINA10, MYCN, SIDT1, KLHL29, NOC4L, S100A14, PTP4A3, SYT3, RDM1,
KIR2DL5B, F8, PTX4, ANKHD1-EIF4EBP3, KIR2DS4, WFDC10B, RAB40A, ZNF493, ROPN1, GAB3, TEKT1, GGT2P, WTAP, HNRNPUL1, SCRN3, SLX9, DNHD1, CEP170, MBLAC1, PLCD3, ZNF436, USP32, USP46, RAB40B, EIF5,
PIK3R6, KIR3DL2, EPB41L5, CMPK2, SHISA4, KIR3DL1, ZNF346, EPS8L3, CAMKV, UCN, ANKRD23, BCL2L14, APPBP2, TPD52, UTY, OSBPL11, RAB40AL, FXN, GPC5, TBXAS1, SAMD13, OR8U9, NUTM2E, PAX3, ICA1,
HMGA2, NPNT, ZHX1, VWA8, SLC9B1, GGT1, KIR2DS1, ADGRA3, KIR2DS3, KIR2DS2
